Set: Long QT syndrome 10
Species: Homo sapiens
Database: Enrichr library Rare Diseases GeneRIF Gene Lists
Set type: genes associated with a disease
Resource: https://www.ncbi.nlm.nih.gov/gene/about-generif

Genes (51):
- KCNE1 (potassium voltage-gated channel subfamily E regulatory subunit 1)
- ADRB1 (adrenoceptor beta 1)
- AR (androgen receptor)
- PLN (phospholamban)
- KCNE3 (potassium voltage-gated channel subfamily E regulatory subunit 3)
- AGTR1 (angiotensin II receptor type 1)
- KCNQ2 (potassium voltage-gated channel subfamily Q member 2)
- TMC1 (transmembrane channel like 1)
- KCNQ1 (potassium voltage-gated channel subfamily Q member 1)
- SLC22A23 (solute carrier family 22 member 23)
- SCN4B (sodium voltage-gated channel beta subunit 4)
- SLC5A2 (solute carrier family 5 member 2)
- SLC8A1 (solute carrier family 8 member A1)
- PICALM (phosphatidylinositol binding clathrin assembly protein)
- SCN3B (sodium voltage-gated channel beta subunit 3)
- STAT1 (signal transducer and activator of transcription 1)
- CALM1 (calmodulin 1)
- NOS1AP (nitric oxide synthase 1 adaptor protein)
- ADRA2C (adrenoceptor alpha 2C)
- PKP2 (plakophilin 2)
- SCN2B (sodium voltage-gated channel beta subunit 2)
- KCNH1 (potassium voltage-gated channel subfamily H member 1)
- NUBPL (NUBP iron-sulfur cluster assembly factor, mitochondrial)
- KCNN4 (potassium calcium-activated channel subfamily N member 4)
- AKAP10 (A-kinase anchoring protein 10)
- ANK2 (ankyrin 2)
- SCN1B (sodium voltage-gated channel beta subunit 1)
- S1PR1 (sphingosine-1-phosphate receptor 1)
- RYR1 (ryanodine receptor 1)
- KCNJ2 (potassium inwardly rectifying channel subfamily J member 2)
- KCNE5 (potassium voltage-gated channel subfamily E regulatory subunit 5)
- CALM3 (calmodulin 3)
- KCNJ5 (potassium inwardly rectifying channel subfamily J member 5)
- WHRN (whirlin)
- KCNH2 (potassium voltage-gated channel subfamily H member 2)
- AGT (angiotensinogen)
- KCNE2 (potassium voltage-gated channel subfamily E regulatory subunit 2)
- SCN5A (sodium voltage-gated channel alpha subunit 5)
- RNF207 (ring finger protein 207)
- CALM2 (calmodulin 2)
- TRDN (triadin)
- AKAP9 (A-kinase anchoring protein 9)
- KCND3 (potassium voltage-gated channel subfamily D member 3)
- CYP3A4 (cytochrome P450 family 3 subfamily A member 4)
- RYR2 (ryanodine receptor 2)
- ADRB2 (adrenoceptor beta 2)
- CAV3 (caveolin 3)
- CYP2D6 (cytochrome P450 family 2 subfamily D member 6 (gene/pseudogene))
- SNTA1 (syntrophin alpha 1)
- ATP1B1 (ATPase Na+/K+ transporting subunit beta 1)
- ACE (angiotensin I converting enzyme)
